TBA (M131)
Homo sapiens, Blood transcription modules (Li and others, 2014)

Genes (14):
- ACTN1 (actinin alpha 1)
- CMPK2 (cytidine/uridine monophosphate kinase 2)
- FHL2 (four and a half LIM domains 2)
- GFI1B (growth factor independent 1B transcriptional repressor)
- GMPR (guanosine monophosphate reductase)
- HEMGN (hemogen)
- INHBA (inhibin subunit beta A)
- MS4A3 (membrane spanning 4-domains A3)
- PRKAR2B (protein kinase cAMP-dependent type II regulatory subunit beta)
- RGL4 (ral guanine nucleotide dissociation stimulator like 4)
- S100P (S100 calcium binding protein P)
- TAL1 (TAL bHLH transcription factor 1, erythroid differentiation factor)
- TNS1 (tensin 1)
- XK (X-linked Kx blood group antigen, Kell and VPS13A binding protein)
